MAP4K5 (Homo sapiens): relations recorded in MSigDB transcription factor motif sets

MAP4K5 has its expression controlled by AR; BPTF; DBP; ESRRA; FOXC1; FOXF2; FOXO1; FOXO4; GATA1; JUN; LEF1; LMO2; MAF; MECOM; MEF2A; NF1; NR3C1; POU2F1; TCF4; YY1.